# rRNA (adenine-N6,N6-)-dimethyltransferase activity

Organism: Drosophila melanogaster
Source: Gene Ontology annotations
Aspect: molecular function
Evidence codes: IBA biological aspect of ancestor; IEA electronic annotation

Catalysis of the dimethylation of two adjacent adenine residues in a rRNA, using S-adenosyl-L-methionine as a methyl donor.

Genes annotated directly (3):
- mtTFB2 (mitochondrial transcription factor B2): enables, IBA
- mtTFB1 (Mitochondrial Transcription Factor B1): enables, IEA; IBA
- CG11837 (uncharacterized protein): enables, IEA; IBA

Identifier: GO:0000179
Synonyms: 18S rRNA dimethylase activity; dimethyladenosine transferase activity; S-adenosylmethionine-6-N', N'-adenosyl(rRNA) dimethyltransferase activity
Parent terms: is a N-methyltransferase activity; is a rRNA (adenine) methyltransferase activity
Child terms with annotated genes: 18S rRNA (adenine(1779)-N(6)/adenine(1780)-N(6))-dimethyltransferase activity (1)
